Organism: Mus musculus
Source: miEAA, miRPathDB GO Molecular function mature

microRNAs (4):
mmu-miR-1191b-3p, mmu-miR-1960, mmu-miR-540-5p, mmu-miR-7650-3p

microRNA set: cation binding
